Dementia familial British
Homo sapiens, Enrichr library Rare Diseases AutoRIF ARCHS4 Predictions

Set type: genes associated with a disease
Resource: https://amp.pharm.mssm.edu/geneshot/

Genes (200):
ABCA2 ABR ACAP3 ADD1 ADGRB2 ADORA1 AGAP3 AGPAT3 AK5 APP ARHGAP31 ARHGAP35 ARHGEF10L ARHGEF11 ARHGEF17 ARHGEF25 ARL8A ASPNAT ATN1 ATP1A2 ATP6V0A1 ATP9A ATRN ATXN7L3 B3GAT1
BCL2L2 BMPR2 BRSK1 CADM3 CALCOCO1 CALM3 CAMK2A CAMKK2 CAMTA2 CBX7 CD81 CD99L2 CDC42BPB CDC50A CHMP4B CIC CLIP2 CLIP3 CLPTM1 CLSTN3 CNTNAP1 CTIF DAAM2 DAB2IP DCTN1
DENND5A DIRAS1 DKK3 DLG4 DNAJB2 DNAJC5 DNM1 DYNLL2 EPB41L1 EPB41L3 FAIM2 FAM168A FAM20C FAM219A FOXO4 GAA GABARAPL1 GABBR1 GAS7 GDI1 GNAO1 GNB1 GNS GPRC5B GRINA
H6PD HCN2 HTRA1 IDS IGF2R IQSEC1 IRAG1 ITPK1 KCNJ9 KCNMA1 KCTD2 KIAA0513 KIF13A KIF1A KIF1B KIF1C KIF5A LAMB2 LAMP1 LGI3 LMTK3 LRP1 LRP10 LYNX1 MAOB
MAP1A MAP3K10 MAP4 MAP7D1 MAPK8IP1 MAPK8IP3 MAPRE3 MCF2L MEGF8 MGRN1 MINK1 MPRIP MRAS MTSS2 MTURN MXD4 NACC2 NCDN NCOR2 NCS1 NDFIP1 NDRG2 NDRG4 NDST1 NFE2L1
NFIX NGEF NPTN NRXN2 NUCB1 OGFRL1 OPTN PACS2 PAFAH1B1 PCDHGC3 PDE4DIP PDZD4 PHLDB1 PIP5K1C PKD1 PLEKHB1 PLEKHM2 PNPLA6 PPARD PPP1R12C PPP1R9B PPP2R5B PPP3R1 PRKACA PSAP
RAB5B RAB6B RALGDS RP5-1187M17.10 RTN4 RUSC2 RXRA SASH1 SBF1 SCARB2 SIN3B SIRPA SKI SLC22A17 SLC25A23 SNPH SORT1 SPRYD3 SPTAN1 SPTBN1 SPTBN4 SYN1 SYNPO TAOK2 TBC1D9B
TECPR2 TEF TFE3 THRA TIMP2 TMEM127 TMEM184B TMEM63B TOLLIP TOM1 TOM1L2 TP53INP2 TPCN1 TPPP WBP2 WDFY3 WDTC1 YWHAG ZBTB4 ZBTB47 ZC3H7B ZCCHC24 ZER1 ZNF358 ZSWIM8
